Gene list: TE-5
Species: Homo sapiens
Database: Harmonizome dataset COSMIC Cell Line Gene CNV Profiles
Description: A immortal human esophagus-derived cell line cell that has the characteristics: Human cell line derived from poorly differntiated esophageal squamous cell carcinoma. Not transplantable to nude mouse. TKG0256 (Deposited from Tohoku Univ.). (Cell Line Ontology, CLO_0051375)
Set type: cell line
Association: gene-cell line associations by copy number variation of gene across cell lines
Measurement: copy number variation by microarray

High copy number (23):
TMEM243, TP53TG1, DMTF1, CROT, ELAPOR2, ABCB4, GRM3, ABCB1, RUNDC3B, DBF4, SLC25A40, ADAM22, ODF1, ABRA, OXR1, LINC00417, LINC00421, ANKRD26P3, ANKRD20A9P, TPTE2, LINC00442, RNU6-52P, TUBA3C

Low copy number (3):
- NBPF15 (NBPF member 15)
- LRRN3 (leucine rich repeat neuronal 3)
- CES1P1 (carboxylesterase 1 pseudogene 1)
